Organism: Caenorhabditis elegans
Source: WormEnrichr library Coexpression Predicted GO Cellular Component 2018
Set type: genes predicted for the term from their co-expression with genes already linked to it

Genes (200):
avr-14, cha-1, gpa-2, mec-3, ptp-1, dop-2, unc-86, F26E4.3, che-3, unc-58, lev-10, klu-1, nmr-1, kin-36, lgc-57, ncx-4, mec-12, npr-18, acr-12, lgc-46, unc-68, cwp-5, dyc-1, deg-3, lgc-56,
mec-7, sng-1, unc-64, amt-3, gpa-7, lgc-4, lite-1, camt-1, clh-2, bam-2, mec-17, unc-103, dgk-1, dyn-1, npr-4, trp-2, unc-49, hda-4, glc-3, dop-1, tsp-7, nhr-6, acr-2, trp-1, T08G11.3,
unc-46, dkf-2, glr-1, zfh-2, lron-14, sol-1, shw-1, cup-4, let-756, exc-5, qui-1, mca-3, unc-80, nlg-1, egl-47, mod-1, mef-2, rig-6, lgc-39, npr-16, scd-2, cal-4, saeg-1, hlh-30, acr-5,
ser-3, unc-31, feh-1, lgc-31, npr-27, madf-9, jnk-1, egl-23, avr-15, lgc-41, unc-18, ceh-23, hif-1, syg-1, unc-104, unc-25, lev-1, mapk-15, sulp-1, tba-5, cfi-1, zyx-1, daf-4, lgc-30, B0198.3,
gpa-3, klu-2, ncr-1, mgl-2, ser-7, cho-1, des-2, ncx-5, gar-1, jun-1, ssu-1, tbc-8, daf-38, lin-18, ptl-1, gar-2, ida-1, lim-4, twk-8, Y65B4A.2, lgc-58, gcy-8, K09E9.4, mps-1, svh-5,
pef-1, egl-21, abts-3, unc-10, twk-39, rig-3, cccp-1, unc-77, F43C9.2, exp-1, dop-3, unc-82, mec-4, twk-43, kin-2, tyra-3, lfi-1, lgc-38, egl-2, lgc-36, ubc-17, mgl-3, sad-1, kin-29, ser-2,
daf-5, rab-3, mpz-1, osm-5, tax-6, che-12, exc-7, unc-73, lin-14, klp-4, ceh-18, ceh-24, unc-1, cdkl-1, tbc-16, unc-38, trk-1, slo-2, osm-10, unc-79, cdk-14, lad-2, ctbp-1, sem-4, lgc-26,
acr-9, ser-4, dat-1, lim-9, inpp-1, ckk-1, npr-3, gnrr-4, acr-6, cmk-1, plx-2, tmc-1, seb-3, unc-17, npr-23, lgc-50, klp-13, mrp-1, twk-17, unc-16, npr-28, mdl-1, gar-3, che-2, dop-5

Gene set: microvillus (GO:0005902)
